# rimonabant

Organism: Homo sapiens
Source: Harmonizome dataset CTD Gene-Chemical Interactions
Set type: chemical
Association: gene-chemical associations by manual literature curation
Measurement: association by literature curation

Genes (39):
- GPR55 (G protein-coupled receptor 55)
- INS (insulin)
- APOB (apolipoprotein B)
- FOSL1 (FOS like 1, AP-1 transcription factor subunit)
- IL1B (interleukin 1 beta)
- GFAP (glial fibrillary acidic protein)
- MAPK1 (mitogen-activated protein kinase 1)
- FOS (Fos proto-oncogene, AP-1 transcription factor subunit)
- MGLL (monoglyceride lipase)
- VCAM1 (vascular cell adhesion molecule 1)
- PRL (prolactin)
- LHB (luteinizing hormone subunit beta)
- CREB1 (cAMP responsive element binding protein 1)
- STAT3 (signal transducer and activator of transcription 3)
- IFNG (interferon gamma)
- CNR1 (cannabinoid receptor 1)
- CHEK1 (checkpoint kinase 1)
- RAF1 (Raf-1 proto-oncogene, serine/threonine kinase)
- TRPV1 (transient receptor potential cation channel subfamily V member 1)
- FOSL2 (FOS like 2, AP-1 transcription factor subunit)
- CCND1 (cyclin D1)
- SERPINE1 (serpin family E member 1)
- LEP (leptin)
- FOSB (FosB proto-oncogene, AP-1 transcription factor subunit)
- ICAM1 (intercellular adhesion molecule 1)
- TH (tyrosine hydroxylase)
- VEGFA (vascular endothelial growth factor A)
- RELA (RELA proto-oncogene, NF-kB subunit)
- AURKB (aurora kinase B)
- AKT1 (AKT serine/threonine kinase 1)
- NOS2 (nitric oxide synthase 2)
- MAPK3 (mitogen-activated protein kinase 3)
- CDKN1B (cyclin dependent kinase inhibitor 1B)
- MAPK8 (mitogen-activated protein kinase 8)
- SRC (SRC proto-oncogene, non-receptor tyrosine kinase)
- CCNB1 (cyclin B1)
- PARP1 (poly(ADP-ribose) polymerase 1)
- ADIPOQ (adiponectin, C1Q and collagen domain containing)
- CARTPT (CART prepropeptide)

Link: http://ctdbase.org/detail.go?type=chem&acc=C089032
